GO term: Dsl1/NZR complex
Species: Candida albicans SC5314
Database: Gene Ontology annotations
Description: A multisubunit tethering complex, i.e. a protein complex involved in mediating the initial interaction between vesicles and the membranes with which they fuse, that is involved in trafficking from the Golgi apparatus to the ER. In Saccharomyces cerevisiae the Dsl1p complex contains Dsl1p, Tip20p, and Sec39p.
Identifier: GO:0070939
Synonyms: Dsl1p complex; NZR complex
Parent terms: is a vesicle tethering complex; is a endoplasmic reticulum protein-containing complex
Aspect: cellular component
Evidence codes: IBA biological aspect of ancestor

Genes annotated directly (1):
- TIP20 (Tip20p): part of, IBA
